# ooplasm

Organism: Homo sapiens
Source: Gene Ontology annotations
Aspect: cellular component
Evidence codes: IEA electronic annotation

The cytoplasm of an ovum.

Genes annotated directly (3):
- PADI6 (peptidyl arginine deiminase 6): is active in, IEA
- PGAM2 (phosphoglycerate mutase 2): located in, IEA
- SCAPER (S-phase cyclin A associated protein in the ER): located in, IEA

Further genes annotated to more specific terms (4):
KHDC3L, NLRP5, OOEP, TLE6

Identifier: GO:1990917
Parent terms: is a cytoplasm
Child terms with annotated genes: cytoplasmic lattice (5)
